Disease: macrocephaly-developmental delay syndrome
Species: Homo sapiens
Database: GenCC gene-disease validity submissions
Identifier: MONDO:0014289

Genes (1):
- KPTN (kaptin, actin binding protein): strong (autosomal recessive, Labcorp Genetics (formerly Invitae)) PMID:24239382 PMID:25847626; supportive (autosomal recessive, Orphanet) PMID:24239382; strong (autosomal recessive, PanelApp Australia) PMID:24239382 PMID:32358097; strong (autosomal recessive, G2P) PMID:24239382
